Organism: Homo sapiens
Source: Comparative Toxicogenomics Database

Marker or mechanism genes (12):
- ACHE (acetylcholinesterase (Yt blood group)): PMID 14657522
- ATP7A (ATPase copper transporting alpha): PMID 25456742
- LOX (lysyl oxidase): PMID 20045017
- LOXL1 (lysyl oxidase like 1): PMID 20045017
- LOXL5B: PMID 20045017
- OGG1 (8-oxoguanine DNA glycosylase): PMID 24075420
- ROCK1 (Rho associated coiled-coil containing protein kinase 1): PMID 18956198
- ROCK2 (Rho associated coiled-coil containing protein kinase 2): PMID 18956198
- SLC39A4 (solute carrier family 39 member 4): PMID 17483098
- SPINT2 (serine peptidase inhibitor, Kunitz type 2): PMID 24722141
- UCMAA: PMID 21839171
- YES1 (YES proto-oncogene 1, Src family tyrosine kinase): PMID 24478334

Therapeutic target genes (2):
- PRSS8 (serine protease 8): PMID 24722141
- MT1: PMID 12514265

Disease: Prenatal Injuries
Identifier: MESH:D049188
